Organism: Mus musculus
Source: Gene Ontology annotations
Aspect: biological process
Evidence codes: IDA direct assay; IEA electronic annotation

Genes annotated directly (8):
- Jarid2 (jumonji and AT-rich interaction domain containing 2): involved in, IDA PMID:19010785; IDA PMID:20064375; IDA PMID:20064376
- Ehmt1 (euchromatic histone methyltransferase 1): involved in, IDA PMID:19010785
- Ezh1 (enhancer of zeste 1 polycomb repressive complex 2 subunit): involved in, IDA PMID:20064376; IEA
- Kdm5a (lysine demethylase 5A): involved in, IDA PMID:20064375
- H1f2 (H1.2 linker histone, cluster member): involved in, IEA
- Ezh2 (enhancer of zeste 2 polycomb repressive complex 2 subunit): involved in, IDA PMID:20064375; IDA PMID:20064376; IEA
- Suz12 (SUZ12 polycomb repressive complex 2 subunit): involved in, IDA PMID:20064375; IDA PMID:20064376
- Eed (embryonic ectoderm development): involved in, IDA PMID:20064375; IDA PMID:20064376

Further genes annotated to more specific terms (8):
Baz2a, Bend3, Rrp8, Sirt1, Sirt2, Smarca5, Suv39h1, Ubtf

GO term: facultative heterochromatin formation
The compaction of chromatin into a conformation that is refractory to transcription but that can be converted to euchromatin and allow transcription in specific contexts. These can be temporal (e.g., developmental states or specific cell-cycle stages), spatial (e.g., nuclear localization changes from the center to the periphery or vice versa due to exogenous factors/signals), or parental/heritable (e.g., monoallelic gene expression). In metazoa, this involves the methylation of histone H3K27, and in certain cases methylation of H3K9. On the other hand, in unicellular eukaryotes, only methylation of H3K9 is involved and H3K27 is not methylated.
Identifier: GO:0140718
Synonyms: facultative heterochromatin assembly; fHC assembly
Parent terms: is a heterochromatin formation
Child terms with annotated genes: rDNA heterochromatin formation (8)
